Organism: Mus musculus
Source: RegNetwork

Targets (35):
- Aurka (aurora kinase A)
- Birc5 (baculoviral IAP repeat-containing 5)
- Bub1b (BUB1B, mitotic checkpoint serine/threonine kinase)
- Ccna2 (cyclin A2)
- Ccnb1 (cyclin B1)
- Ccnb2 (cyclin B2)
- Cdc20 (cell division cycle 20)
- Cdca5 (cell division cycle associated 5)
- Cdk1 (cyclin dependent kinase 1)
- Cdt1 (chromatin licensing and DNA replication factor 1)
- Cenph (centromere protein H)
- Cks2 (CDC28 protein kinase regulatory subunit 2)
- Ctnnb1 (catenin beta 1)
- Kif22 (kinesin family member 22)
- Lef1 (lymphoid enhancer binding factor 1)
- Mcm2 (minichromosome maintenance complex component 2)
- Mcm3 (minichromosome maintenance complex component 3)
- Mcm4 (minichromosome maintenance complex component 4)
- Mcm6 (minichromosome maintenance complex component 6)
- Mcm7 (minichromosome maintenance complex component 7)
- Mki67 (antigen identified by monoclonal antibody Ki 67)
- Ncapg (non-SMC condensin I complex, subunit G)
- Pbk (PDZ binding kinase)
- Pcna (proliferating cell nuclear antigen)
- Plk1 (polo like kinase 1)
- Prim1 (DNA primase, p49 subunit)
- Racgap1 (Rac GTPase-activating protein 1)
- Rrm2 (ribonucleotide reductase M2)
- Sgo1 (shugoshin 1)
- Shcbp1 (Shc SH2-domain binding protein 1)
- Smc4 (structural maintenance of chromosomes 4)
- Tipin (timeless interacting protein)
- Top2a (topoisomerase (DNA) II alpha)
- Ube2c (ubiquitin-conjugating enzyme E2C)
- Uhrf1 (ubiquitin-like, containing PHD and RING finger domains, 1)

Regulator: Hmgb2 (high mobility group box 2)
